Organism: Mus musculus
Source: MSigDB 2026.2.Mm, GO biological process

Members (9):
Agmat, Arg1, Atp2b4, Ddah1, Nos1, Nos2, Nos3, Oat, Padi3

Set: GOBP_L_ARGININE_CATABOLIC_PROCESS
L-arginine catabolic process
Exact source: GO:0006527
